Organism: Homo sapiens
Source: Harmonizome dataset PFOCR Pathway Figure Associations 2023
Set type: pathway

Genes (7):
BMP6 HFE SMAD1 SMAD4 SMAD5 TFR2 TMPRSS6

Gene set: PMC2905036__F2
Schematic diagram depicting the proposed role of bone morphogenetic protein (BMP) signaling pathway, HJV, HFE, and TFR2 in iron sensing and hepcidin regulation in the liver (Pathway Figure Optical Character Recognition, )
Study: PMC2905036
Link: https://pfocr.wikipathways.org/figures/PMC2905036__F2.html
